hindbrain commissure
Danio rerio, ZFIN single-gene phenotypes, by affected structure or process

CNS white matter that crosses the midline within the hindbrain.

Identifier: ZFA:0001692
Parent terms: is a white matter; part of hindbrain
Aspect: zebrafish anatomy

Genes whose perturbation gives this phenotype (18):
- end: (decreased size) end<m591/m591> (AB) ZDB-PUB-970210-18
- fbxo5 (F-box protein 5): (axon disorganized) fbxo5<x1/x1> ZDB-PUB-130514-1
- fmn2b (formin 2b): (lacks parts or has fewer parts of type spiral neuron axon) WT + CRISPR1-fmn2b + CRISPR2-fmn2b ZDB-PUB-210702-3; (lacks parts or has fewer parts of type spiral neuron axon) WT + MO1-fmn2b ZDB-PUB-210702-3
- fut8a (fucosyltransferase 8a (alpha (1,6) fucosyltransferase)): (decreased amount) AB + MO1-fut8a ZDB-PUB-101115-20
- lot: (disorganized) lot<m236/m236> (AB) ZDB-PUB-970210-18; (decreased size) lot<m236/m236> (AB) ZDB-PUB-970210-18
- lrrk2 (leucine-rich repeat kinase 2): (decreased amount) lrrk2<tud113/tud113> ZDB-PUB-210914-13
- mafba (MAF bZIP transcription factor Ba): (neuron decreased amount) mafba<b337/b337> (AB) ZDB-PUB-040916-2; (axon decussate) mafba<b337/b337> (AB) ZDB-PUB-040916-2
- med12 (mediator complex subunit 12): (neuron decreased amount) med12<y82/y82>; e1Tg ZDB-PUB-110519-15
- mib1 (MIB E3 ubiquitin protein ligase 1): (neuron absent) mib1<ta52b/ta52b> ZDB-PUB-040916-2
- nfia (nuclear factor I/A): (axon shortened) nfia<sa16768/sa16768> ZDB-PUB-210512-11
- pou5f3 (POU domain, class 5, transcription factor 3): (neuron decreased amount) pou5f3<hi349Tg/hi349Tg> ZDB-PUB-040916-2
- robo3 (roundabout, axon guidance receptor, homolog 3 (Drosophila)): (disorganized) robo3<tw204/tw204> ZDB-PUB-090616-24; (disorganized) robo3<tx209/tx209> ZDB-PUB-090616-24
- sat: (disorganized) sat<m465/m465> (AB) ZDB-PUB-970210-18; (decreased size) sat<m465/m465> (AB) ZDB-PUB-970210-18
- sfpq (splicing factor proline/glutamine-rich): (axon disorganized) sfpq<kg41/kg41>; ot1Tg ZDB-PUB-170411-8; (axon decreased amount) sfpq<kg41/kg41>; ot1Tg ZDB-PUB-170411-8
- tcf7l1b (transcription factor 7 like 1b): (neuron absent) AB + MO1-tcf7l1b ZDB-PUB-040916-2
- uhi: (decreased size) uhi<m172/m172> (AB) ZDB-PUB-970210-18; (disorganized) uhi<m172/m172> (AB) ZDB-PUB-970210-18
- unm_m569: (disorganized) unm_m569<m569/m569> (AB) ZDB-PUB-970210-18; (decreased size) unm_m569<m569/m569> (AB) ZDB-PUB-970210-18
- zgc:100846 (zgc:100846): (axon decreased amount) TU + MO4-zgc:100846 ZDB-PUB-180310-13; (disorganized) TU + MO4-zgc:100846 ZDB-PUB-180310-13
